Organism: Homo sapiens
Source: Gene Ontology annotations
Aspect: molecular function
Evidence codes: IEA electronic annotation

Genes annotated directly: enables, IEA (5):
LOXL4 LOX LOXL2 LOXL3 LOXL1

Further genes annotated to more specific terms (11):
- AOC2 (amine oxidase copper containing 2)
- IL4I1 (interleukin 4 induced 1)
- VCAM1 (vascular cell adhesion molecule 1)
- RNLS (renalase, FAD dependent amine oxidase)
- AOC1 (amine oxidase copper containing 1)
- PNPO (pyridoxamine 5'-phosphate oxidase)
- DDO (D-aspartate oxidase)
- MAOA (monoamine oxidase A)
- DAO (D-amino acid oxidase)
- MAOB (monoamine oxidase B)
- AOC3 (amine oxidase copper containing 3)

GO term: oxidoreductase activity, acting on the CH-NH2 group of donors, oxygen as acceptor
Catalysis of an oxidation-reduction (redox) reaction in which a CH-NH2 group acts as a hydrogen or electron donor and reduces an oxygen molecule.
Identifier: GO:0016641
Parent terms: is a oxidoreductase activity, acting on the CH-NH2 group of donors
Child terms with annotated genes: protein-lysine 6-oxidase activity (5); pyridoxamine phosphate oxidase activity (1); diamine oxidase activity (1); monoamine oxidase activity (10)
